# increased vascular permeability

Organism: Rattus norvegicus
Source: Rat Genome Database, Mammalian Phenotype annotations

greater or faster ability of the blood vessels to permit the passage of substances such as fluid, heat, or gases

Genes whose perturbation gives this phenotype (1):
- Tmem67 (transmembrane protein 67): PMID:30705305

Identifier: MP:0003070
Synonyms: vascular leakage
Parent terms: is a abnormal vascular permeability
